AHSA2P (Homo sapiens): relations recorded in curated interaction databases

AHSA2P interacts with BAG2 (IntAct) [PMID 25036637]; HNRNPH1 (BioGRID) [PMID 26760575]; HSP90AA1 (BioGRID/HPRD) [PMID 12504007]; MEOX2 (IntAct/BioGRID) [PMID 25416956]; MOS (IntAct) [PMID 25036637]; PRKAG1 (BioGRID) [PMID 31900314]; RIGI (BioGRID) [PMID 32513696].